Aurin
Homo sapiens, DSigDB

Evidence: ChEMBL activity

Targets (5):
- NFE2L2 (NFE2 like bZIP transcription factor 2): Potency 12995.3 nM
- HPGD (15-hydroxyprostaglandin dehydrogenase): Potency 14125.4 nM
- MITF (melanocyte inducing transcription factor): AC50 9916.0 nM; AC50 29447.0 nM
- ATAD5 (ATPase family AAA domain containing 5): Potency 12990.0 nM
- CYP3A4 (cytochrome P450 family 3 subfamily A member 4): Potency 19952.6 nM
